microRNA set: AUUCAUU
Species: Sus scrofa
Database: miEAA, miRBase Seed family mature

microRNAs (1):
ssc-miR-664-3p
